Resibufogenin
Homo sapiens, DSigDB

Evidence: PubChem bioassay activity

Targets (3):
- SMAD3 (SMAD family member 3): Potency 7.9433 uM
- GMNN (geminin DNA replication inhibitor): Potency 13.3359 uM
- NFE2L2 (NFE2 like bZIP transcription factor 2): Potency 1.4581 uM
